Organism: Homo sapiens
Source: Enrichr library Rummagene transcription factors
Set type: gene sets mined from supplementary tables of open-access papers
Resource: https://rummagene.com/

Genes (496):
SRRT, OSTM1, URI1, BTG3, H2AZ1, ABCF2, LSM4, MCM7, ABCF2-H2BK1, FTSJ3, CDK2AP2, VGLL4, FKBP14, ARHGAP5, NRBF2, QRSL1, SCAF11, HSPG2, ANKHD1, ZMYM2, SMARCB1, ZXDC, TRIM28, CPAP, ZNF212,
TP53, MCM10, ARGLU1, PABPN1, FBXL12, DVL2, SNX24, EXO1, SPECC1L, IPO7, MCM6, FKBP9, NIPBL, EMG1, CDC25A, DNMBP, PKMYT1, PRR14, ANKHD1-EIF4EBP3, E2F5, DHX15, ONECUT2, PNN, SMC6, HAUS2,
HNRNPH1, RAD51, RPA1, OSGEPL1, UCK2, KDELR1, RPL7A, MIS12, TEAD4, LRRC59, NFYC, HNRNPK, MORC2, UBFD1, PLCB3, PMF1, HIPK2, NSMCE4A, SNAI1, EML3, HAUS5, NUSAP1, USP8, ENO1, RPL10A,
MRPS16, HNRNPA1L2, PSMD3, CHEK2, DAG1, BACH1, CPSF1, CDC6, RCAN1, THOC6, TAF7, CDKN1A, BRD7, METRN, USP39, PHTF2, N4BP1, TLCD3A, HS1BP3, TASOR, ZNF880, HNRNPA2B1, TMEM11, GSTK1, KIF18A,
ZCCHC8, ATAD5, PTPN12, TMX1, EEF1D, USP1, TMEM38B, DRC9, ZIC1, RUNX2, LGALS1, NFATC2IP, DDX11, CPNE1, LONP1, CREB5, PXMP2, DUSP1, POLR3E, DERL2, FBXO21, AMOTL2, COL1A1, CDC14C, FANCC,
FNBP1L, MCUR1, DPP3, GGH, LIG1, IGF1R, TEFM, SIVA1, SLC61A1, MCM3, RBM34, ARHGAP19, METTL4, SMC1A, CCNB1, DNMT1, KLF12, OLFML3, TACC3, EMSY, DAZAP1, MEX3D, TFAM, GORASP2, TRMT2A,
FAAP100, SLC39A1, PSMB4, MRPL24, KLHL7, NUP155, DUSP6, CEBPG, GID8, H2AC4, GPNMB, MANF, FGF22, RARG, ASXL2, H2AC8, MCM5, RPS15, PLSCR1, RMI1, NUP205, WDR5B, RBM12, EZH2, AKAP8,
SLC1A5, AUP1, SLC22A4, CENPT, WRAP53, SP3, NIPSNAP2, DTL, POLE, NBEAL2, PAN2, SSR3, CTNNA1, ORC6, TFDP3, PPP6C, SMC3, GMNN, ATF7IP, PAFAH1B3, SSR4, CD24, B4GALT4, CANX, CLK3,
SYNE2, GINS3, SRRM1, ANP32B, ANGPTL2, BAZ2A, GOLGA1, VASH1, SART3, CDKN1C, YTHDC1, COG2, RPS6KB1, ZFP37, USP6NL, SUPT7L, CBR3, TICAM2, PTMA, PBK, ETFA, AZIN1, RNF130, GLCE, PGPEP1,
RFC5, FYN, EPRS1, HNRNPU, SGK3, SLC35D1, MRPS7, PBX3, SLC4A2, FANCA, ZNF428, CCND1, YJU2, SEPHS1, SERBP1, CCT3, ZNF202, POLR3D, LRRC42, SAC3D1, COQ2, TUBG1, EIF4E2, MDK, SS18,
GSPT1, HELLS, HNRNPAB, DFFA, RAE1, PAQR4, SFMBT1, DESI1, SCAND1, MCM2, IGFBP3, NAT9, H2AZ2, ALG8, RCL1, SF3B1, TMEM106C, NAP1L1, KIF18B, GDF11, NUP50, SERF2, SLC3A2, RPN2, LMNB1,
ZMIZ1, IFT81, CAPRIN1, SKP2, ELF4, NFIX, CIZ1, CCDC85C, SHMT2, RASSF1, CSTF1, CHSY1, TSR1, HES1, MEX3C, MAN2A1, RNF122, FOXM1, AURKA, PABPC3, HLCS, CCNE2, MSH6, PIM1, UBE2D1,
MYB, SF3B3, CYP2R1, TDG, MAPK7, POLA1, KIF15, LHFPL2, SF3A2, PRKDC, WEE1, H2BC13, DARS2, NUP54, FADD, NAB1, GPN3, NUTF2, NT5DC2, CORO7, MAT2A, CEP170, SFSWAP, C8orf44-SGK3, ZWINT,
PXDC1, PARP1, KANK2, YEATS4, ERBIN, CDC14B, MRPL12, CASP8AP2, CEP83, RBM4, APOC1, NUCLEOLIN, DDX39A, DDB2, ASTN2, CPEB3, DNAJC9, BTAF1, RBPJ, GBE1, AGFG1, ANP32E, ZBTB35, HMGN1, NRP1,
CTNNAL1, SOX9, CDT1, TBXAS1, RNF216, PPM1G, XRCC6, DDX11L8, MTHFD1, EHD4, OIP5, POU3F2, CBX5, HOXA10, ADAM9, POLA2, MCM9, JADE1, CEP70, GBX2, MED22, DMTF1, ARHGEF7, BUB3, CLPX,
RDX, NASP, COMMD4, DOLK, AHCY, CTCF, THBS1, MXD4, ZCCHC10, ABCD3, TRAM1, PAXBP1, YBX1, TFDP1, DNAJB5, CSTF2, SRSF1, SCO2, ZNF250, BLM, GINS1, TXNDC5, SNRPF, MFSD11, CD47,
YTHDF3, METTL18, SRSF2, NUP107, ATP6V0E1, KIN, HNRNPA1, E2F3, DBF4, ERCC6L, AIDA, POLR1E, DCAF7, SERPINB6, STEAP3, ATAD2, SEMA5A, RRM2, NKTR, P3H4, NOC4L, TROAP, CDC45, EP300, TRNAU1AP,
PABPC1, POGZ, ORC1, RBBP4, HNRNPA0, DSN1, LIMD1, MOSPD1, NFIL3, ZFP36L2, GTPBP2, DONSON, RPA2, FAM120C, CCN1, PSMD13, DHX9, TIGAR, UBE2J1, P4HA1, ZNF551, LSM7, PRMT1, CCT4, CENPU,
E2F1, PGD, KPNB1, HNRNPA3, MCM4, ZNF146, INTS7, TLE3, TEAD1, RBL1, LYPLA1, UNG, HNRNPA1L3, MNX1, PHB2, WDR18, PCNA, BTD, CBX3, EXT2, UFD1, RSU1, FKBP10, STAU1, ACTN4,
E2F8, KCTD20, CAV1, PPP2R5C, ODC1, PSMB2, CHAF1A, NUBP1, CREBZF, AUNIP, TOPBP1, TIPIN, SUV39H2, PDCL, RGS16, NDC80, CENPQ, GEMIN4, PMF1-BGLAP, DDX12P, AATF

Gene list: PMC3435504-msb201237-s2.xls-Supp Table 4a-TFDP2 TFDP2
Study: PMC3435504
